Gene list: ATP-dependent chromatin remodeling (GO:0043044)
Species: Danio rerio
Database: FishEnrichr library GO Biological Process 2018
Set type: genes annotated to a Gene Ontology biological process

Genes (14):
pbrm1l znhit1 spty2d1 pbrm1 smarcad1a smarcb1a smarcad1b ino80 anp32e srcap rnf8 vps72b chd5 vps72a
